Tonne-Kalscheuer syndrome
Danio rerio, Alliance of Genome Resources disease annotations

A syndromic X-linked intellectual disability characterized by global developmental delay, impaired intellectual development, speech delay, and behavioral abnormalities in most patients and variable congenital anomalies in some patients that has material basis in mutation in the RLIM gene on chromosome Xq13.2.

Identifier: DOID:0112042
Synonyms: intellectual developmental disorder with or without hand and foot anomalies, genital anomalies, or congenital diaphragmatic hernia; INTELLECTUAL DISABILITY, X-LINKED 61; MRX61; RLIM-related syndromic intellectual disability; TOKAS; X-linked mental retardation 61
Parent terms: is a syndromic X-linked intellectual disability
Evidence codes: IEA electronic annotation

Associated genes (1):
- rlim (ring finger protein, LIM domain interacting): implicated via orthology, IEA based on RLIM (Hsa)
